SPEG (striated muscle enriched protein kinase)
Homo sapiens, KEA3, BioGRID 2021 library

Content: binding partners from BioGRID

Interacting proteins (8):
HSF2BP MYC PRMT1 MEOX2 PICK1 VAPB APP YWHAQ
